Organism: Homo sapiens
Source: Harmonizome
Gene-disease associations curated from genetic association studies

constriction, pathologic; graft occlusion, vascular: MMP1, MMP2, MMP3, MMP9, TIMP1, TIMP2
  disease cluster belonging to disease group unknown (Genetic Association Database)
aneurysm; vasospasm, intracranial: NOS3
  disease cluster belonging to disease group cardiovascular (Genetic Association Database)
myocardial infarct stroke, ischemic: PON1
  disease cluster belonging to disease group cardiovascular (Genetic Association Database)
corneal ulcer; eye infections, bacterial;: IL10
  disease cluster belonging to disease group vision (Genetic Association Database)
cerebral hemorrhage; stroke: CRP, DDAH2, FGA, FGG
  disease cluster belonging to disease group cardiovascular (Genetic Association Database)
aortic aneurysm, abdominal; coronary artery disease; peripheral vascular diseases: MTHFR
  disease cluster belonging to disease group cardiovascular (Genetic Association Database)
anemia, malaria related; malaria, cerebral: CR1
  disease cluster belonging to disease group hematological (Genetic Association Database)
anemia, diamond-blackfan; diamond-blackfan anemia: RPL11, RPL35A, RPL5, RPS17, RPS19, RPS24
  disease cluster belonging to disease group unknown (Genetic Association Database)
heart disease, ischemic; peripheral vascular disease: ITGB3, P2RY12
  disease cluster belonging to disease group cardiovascular (Genetic Association Database)
hyperlipidemias; myocardial ischemia; peripheral vascular diseases: CEBPA
  disease cluster belonging to disease group metabolic (Genetic Association Database)
colonic neoplasms; inflammation; rectal neoplasms: IL6
  disease cluster belonging to disease group cancer (Genetic Association Database)
lymphoma; myeloproliferative disorders; polycythemia vera; thrombocythemia, essential: JAK2
  disease cluster belonging to disease group cancer (Genetic Association Database)
adult respiratory distress syndrome; respiratory distress syndrome, adult; severe acute respiratory syndrome: ACE
  disease cluster belonging to disease group unknown (Genetic Association Database)
cholesterol; cholesterol, hdl; triglycerides; cholesterol, ldl; lipoprotein: ACE, APOA4, APOE, APOH
  disease cluster belonging to disease group metabolic (Genetic Association Database)
activated protein c resistance; myocardial infarction: F5
  disease cluster belonging to disease group cardiovascular (Genetic Association Database)
heroin dependence; pain: DRD4
  disease cluster belonging to disease group chemdependency (Genetic Association Database)
albuminuria; diabetes mellitus, insulin-dependent; diabetes mellitus, type 1; diabetic nephropathies; diabetic nephropathy; diabetic retinopathy: IL1R1, NEUROD1, TNF, VDR
  disease cluster belonging to disease group unknown (Genetic Association Database)
diabetes, type 2; insulin sensitivity: RETN
  disease cluster belonging to disease group metabolic (Genetic Association Database)
reduced risk of restenosis after coronary stenting: ITGB2
  disease cluster belonging to disease group cardiovascular (Genetic Association Database)
ache, low back; intervertebral disk displacement; low back pain: IL1A, IL1B, IL1RN
  disease cluster belonging to disease group other (Genetic Association Database)
common variable immunodeficiency; crohn disease; crohn's disease: NOD2
  disease cluster belonging to disease group immune (Genetic Association Database)
melanoma; neoplasm recurrence, local: HLA-DRB1, VDR
  disease cluster belonging to disease group cancer (Genetic Association Database)
cerebral infarction; diabetes mellitus type ii; diabetes mellitus, type 2: APOE
  disease cluster belonging to disease group cardiovascular (Genetic Association Database)
ldl-cholesterol levels: HMGCR
  disease cluster belonging to disease group metabolic (Genetic Association Database)
schizophrenia; epilepsy: CNTNAP2
  disease cluster belonging to disease group psych (Genetic Association Database)
anoxia; hypertension; hypertension, pulmonary; tricuspid valve insufficiency: BMPR2
  disease cluster belonging to disease group cardiovascular (Genetic Association Database)
alcoholism; delirium tremens, alcohol-induced: DBH, SLC6A3
  disease cluster belonging to disease group chemdependency (Genetic Association Database)
bronchitis, chronic; bronchopneumonia; chronic bronchitis ; communicable diseases: IL10, IL6, TNF
  disease cluster belonging to disease group unknown (Genetic Association Database)
goiter; hearing loss, sensorineural: SLC6A4
  disease cluster belonging to disease group unknown (Genetic Association Database)
thromboembolism; thrombophilia; venous thrombosis: ACE, F2, F5, PROC, SERPINC1, TFPI
  disease cluster belonging to disease group cardiovascular (Genetic Association Database)

Collection: GAD Gene-Disease Associations
